Organism: Homo sapiens
Source: miEAA, GO Annotations indirect mature

microRNAs (150):
hsa-let-7a-5p, hsa-let-7c-5p, hsa-let-7e-5p, hsa-miR-106a-5p, hsa-miR-106b-5p, hsa-miR-10b-5p, hsa-miR-1178-3p, hsa-miR-1181, hsa-miR-1234-3p, hsa-miR-124-3p, hsa-miR-124-5p, hsa-miR-125a-5p, hsa-miR-125b-5p, hsa-miR-1277-5p, hsa-miR-1288-5p, hsa-miR-1295b-3p, hsa-miR-130b-3p, hsa-miR-138-2-3p, hsa-miR-148a-3p, hsa-miR-155-5p, hsa-miR-17-5p, hsa-miR-181a-5p, hsa-miR-190a-3p, hsa-miR-196b-3p, hsa-miR-19a-5p,
hsa-miR-19b-1-5p, hsa-miR-19b-2-5p, hsa-miR-200a-3p, hsa-miR-2052, hsa-miR-208a-3p, hsa-miR-208b-3p, hsa-miR-20a-3p, hsa-miR-20a-5p, hsa-miR-20b-5p, hsa-miR-21-3p, hsa-miR-21-5p, hsa-miR-223-3p, hsa-miR-23a-3p, hsa-miR-26b-5p, hsa-miR-29b-1-5p, hsa-miR-29b-3p, hsa-miR-3154, hsa-miR-3163, hsa-miR-3191-3p, hsa-miR-3199, hsa-miR-3202, hsa-miR-323a-3p, hsa-miR-329-3p, hsa-miR-335-5p, hsa-miR-337-3p,
hsa-miR-340-5p, hsa-miR-362-3p, hsa-miR-3658, hsa-miR-365a-5p, hsa-miR-365b-5p, hsa-miR-369-5p, hsa-miR-371b-3p, hsa-miR-375-3p, hsa-miR-3909, hsa-miR-3924, hsa-miR-3941, hsa-miR-409-3p, hsa-miR-410-5p, hsa-miR-4263, hsa-miR-4270, hsa-miR-4302, hsa-miR-4438, hsa-miR-4441, hsa-miR-4509, hsa-miR-4516, hsa-miR-4524b-3p, hsa-miR-4533, hsa-miR-4659a-5p, hsa-miR-4659b-5p, hsa-miR-4684-5p,
hsa-miR-4685-5p, hsa-miR-4720-3p, hsa-miR-4744, hsa-miR-4747-5p, hsa-miR-4768-5p, hsa-miR-4776-3p, hsa-miR-4777-3p, hsa-miR-4778-3p, hsa-miR-4789-3p, hsa-miR-4789-5p, hsa-miR-4799-5p, hsa-miR-4804-3p, hsa-miR-499a-5p, hsa-miR-500b-3p, hsa-miR-5011-5p, hsa-miR-5196-5p, hsa-miR-519a-3p, hsa-miR-519d-3p, hsa-miR-520c-3p, hsa-miR-544a, hsa-miR-548n, hsa-miR-5580-3p, hsa-miR-5581-3p, hsa-miR-5590-5p, hsa-miR-568,
hsa-miR-5681a, hsa-miR-5701, hsa-miR-576-5p, hsa-miR-603, hsa-miR-6072, hsa-miR-6079, hsa-miR-618, hsa-miR-627-3p, hsa-miR-638, hsa-miR-654-3p, hsa-miR-671-5p, hsa-miR-6728-3p, hsa-miR-6733-3p, hsa-miR-6754-5p, hsa-miR-6758-3p, hsa-miR-6760-5p, hsa-miR-6762-3p, hsa-miR-6789-3p, hsa-miR-6795-5p, hsa-miR-6807-5p, hsa-miR-6809-3p, hsa-miR-6819-3p, hsa-miR-6828-5p, hsa-miR-6833-3p, hsa-miR-6837-5p,
hsa-miR-6845-3p, hsa-miR-6852-3p, hsa-miR-6871-3p, hsa-miR-6872-3p, hsa-miR-6875-3p, hsa-miR-6877-3p, hsa-miR-6878-5p, hsa-miR-6887-5p, hsa-miR-6891-3p, hsa-miR-7110-3p, hsa-miR-7113-5p, hsa-miR-7151-3p, hsa-miR-7158-5p, hsa-miR-7515, hsa-miR-7856-5p, hsa-miR-8052, hsa-miR-8080, hsa-miR-8485, hsa-miR-874-3p, hsa-miR-877-3p, hsa-miR-922, hsa-miR-92a-3p, hsa-miR-92b-5p, hsa-miR-93-5p, hsa-miR-9500

microRNA set: cellular response to leptin stimulus (GO:0044320)
